# Keratoconjunctivitis Sicca

Organism: Homo sapiens
Source: Enrichr library DisGeNET
Set type: genes associated with a disease
Resource: https://www.disgenet.org

Genes (28):
- CXCL8 (C-X-C motif chemokine ligand 8)
- TP63 (tumor protein p63)
- KLF4 (KLF transcription factor 4)
- TNF (tumor necrosis factor)
- SLC11A1 (solute carrier family 11 member 1)
- PAX6 (paired box 6)
- GJB2 (gap junction protein beta 2)
- FAM111A (FAM111 trypsin like peptidase A)
- UVRAG (UV radiation resistance associated)
- ZMPSTE24 (zinc metallopeptidase STE24)
- RPE65 (retinoid isomerohydrolase RPE65)
- NLRP3 (NLR family pyrin domain containing 3)
- ZNF154 (zinc finger protein 154)
- IL4 (interleukin 4)
- MMP9 (matrix metallopeptidase 9)
- IL1A (interleukin 1 alpha)
- TBCE (tubulin folding cofactor E)
- THBS1 (thrombospondin 1)
- NLRP1 (NLR family pyrin domain containing 1)
- B2M (beta-2-microglobulin)
- LBR (lamin B receptor)
- CKAP4 (cytoskeleton associated protein 4)
- RNF125 (ring finger protein 125)
- SFRP1 (secreted frizzled related protein 1)
- SCN9A (sodium voltage-gated channel alpha subunit 9)
- AIRE (autoimmune regulator)
- IL18 (interleukin 18)
- LMNA (lamin A/C)
